GO term: chromosomal 5-methylcytosine DNA demethylation, oxidation pathway
Species: Mus musculus
Database: Gene Ontology annotations
Description: An epigenetic cytosine DNA demethylation pathway that starts with the enzymatic oxidation of the 5-methylcytosine (5meC) to generate 5-hydroxymethylcytosine (5hmC), which successively converted to 5-formylcytosine (5fC) and 5-carboxylcytosine (5caC).  A DNA glycosylase (e. g. TDG) recognizes the  intermediate bases 5fC and 5caC and excises the modified base to initiate its replacement with unmethylated cytosine through base excision repair.
Identifier: GO:0141167
Parent terms: is a positive regulation of gene expression, epigenetic; is a chromosomal 5-methylcytosine DNA demethylation pathway
Aspect: biological process
Evidence codes: IMP mutant phenotype

Genes annotated directly (1):
- Tet2 (tet methylcytosine dioxygenase 2): acts upstream of or within, IMP PMID:21803851
